Organism: Homo sapiens
Source: Harmonizome dataset CTD Gene-Disease Associations
Set type: disease
Association: gene-disease associations by manual literature curation
Measurement: association by literature curation

Genes (10):
IL6, FASLG, CDK1, CCNB1, CCL2, CASP3, TP53, CHEK2, CD44, BCL2

Gene set: Sarcoma, Kaposi
Link: http://ctdbase.org/detail.go?type=disease&acc=MESH:D012514
